Organism: Homo sapiens
Source: Harmonizome dataset Pathway Commons Protein-Protein Interactions
Set type: interacting protein
Association: protein-protein associations from low-throughput or high-throughput protein-protein interaction data
Measurement: association by data aggregation

Genes (74):
- ACTL6A (actin like 6A)
- ADRB2 (adrenoceptor beta 2)
- ATXN3 (ataxin 3)
- BAK1 (BCL2 antagonist/killer 1)
- BID (BH3 interacting domain death agonist)
- CASP10 (caspase 10)
- CASP3 (caspase 3)
- CASP7 (caspase 7)
- CASP8 (caspase 8)
- CBX5 (chromobox 5)
- CDC42 (cell division cycle 42)
- CDK2 (cyclin dependent kinase 2)
- CDKN1B (cyclin dependent kinase inhibitor 1B)
- CUL3 (cullin 3)
- DHX9 (DExH-box helicase 9)
- EIF2B1 (eukaryotic translation initiation factor 2B subunit alpha)
- ESR1 (estrogen receptor 1)
- EWSR1 (EWS RNA binding protein 1)
- EZR (ezrin)
- FADD (Fas associated via death domain)
- FAS (Fas cell surface death receptor)
- FASLG (Fas ligand)
- FEN1 (flap structure-specific endonuclease 1)
- FUS (FUS DNA/RNA binding protein)
- HAAO (3-hydroxyanthranilate 3,4-dioxygenase)
- HERPUD1 (homocysteine inducible ER protein with ubiquitin like domain 1)
- HNRNPA3 (heterogeneous nuclear ribonucleoprotein A3)
- HNRNPAB (heterogeneous nuclear ribonucleoprotein A/B)
- IGF2BP1 (insulin like growth factor 2 mRNA binding protein 1)
- IKBKG (inhibitor of nuclear factor kappa B kinase regulatory subunit gamma)
- JUP (junction plakoglobin)
- KCNRG (potassium channel regulator)
- MAPK6 (mitogen-activated protein kinase 6)
- MAPK8 (mitogen-activated protein kinase 8)
- MDM2 (MDM2 proto-oncogene)
- MSN (moesin)
- NEDD4L (NEDD4 like E3 ubiquitin protein ligase)
- NRF1 (nuclear respiratory factor 1)
- PAK1 (p21 (RAC1) activated kinase 1)
- PIR (pirin)
- POT1 (protection of telomeres 1)
- PRKACA (protein kinase cAMP-activated catalytic subunit alpha)
- PRKCA (protein kinase C alpha)
- PSMD10 (proteasome 26S subunit, non-ATPase 10)
- RAC1 (Rac family small GTPase 1)
- RAC2 (Rac family small GTPase 2)
- RAC3 (Rac family small GTPase 3)
- RDX (radixin)
- RHOA (ras homolog family member A)
- RHOB (ras homolog family member B)
- RHOC (ras homolog family member C)
- RHOG (ras homolog family member G)
- RHOH (ras homolog family member H)
- SDHC (succinate dehydrogenase complex subunit C)
- SET (SET nuclear proto-oncogene)
- SH3GL3 (SH3 domain containing GRB2 like 3, endophilin A3)
- SIRT7 (sirtuin 7)
- SRC (SRC proto-oncogene, non-receptor tyrosine kinase)
- ST3GAL4 (ST3 beta-galactoside alpha-2,3-sialyltransferase 4)
- SUMO1 (small ubiquitin like modifier 1)
- SUMO2 (small ubiquitin like modifier 2)
- SUMO4 (small ubiquitin like modifier 4)
- TERF1 (telomeric repeat binding factor 1)
- TINF2 (TERF1 interacting nuclear factor 2)
- TNFRSF10B (TNF receptor superfamily member 10b)
- TNFRSF1A (TNF receptor superfamily member 1A)
- TRIM13 (tripartite motif containing 13)
- TWF2 (twinfilin actin binding protein 2)
- UBC (ubiquitin C)
- UBE2L6 (ubiquitin conjugating enzyme E2 L6)
- UBE2R2 (ubiquitin conjugating enzyme E2 R2)
- UFM1 (ubiquitin fold modifier 1)
- VAV1 (vav guanine nucleotide exchange factor 1)
- XIAP (X-linked inhibitor of apoptosis)

Set: ARHGDIA
Rho GDP dissociation inhibitor (GDI) alpha. This gene encodes a protein that plays a key role in the regulation of signaling through Rho GTPases. The encoded protein inhibits the disassociation of Rho family members from GDP (guanine diphosphate), thereby maintaining these factors in an inactive state. Activity of this protein is important in a variety of cellular processes, and expression of this gene may be altered in tumors. Mutations in this gene have been found in individuals with nephrotic syndrome, type 8. Alternate splicing results in multiple transcript variants. [provided by RefSeq, Jul 2014] (NCBI Entrez Gene Database, 396)
Link: http://www.ncbi.nlm.nih.gov/gene/396
